GO term: synaptic receptor adaptor activity
Species: Caenorhabditis elegans
Database: Gene Ontology annotations
Description: The binding activity of a molecule that provides a physical support bridging a synaptic signaling receptor and a downstream signaling molecule.
Identifier: GO:0030160
Parent terms: is a signaling receptor complex adaptor activity
Aspect: molecular function
Evidence codes: IBA biological aspect of ancestor

Genes annotated directly (1):
- shn-1 (Protein shank): enables, IBA
